Organism: Drosophila melanogaster
Source: FlyEnrichr library GO Biological Process GeneRIF Predicted zscore
Set type: genes predicted for the term from their co-expression with genes already linked to it

Genes (112):
Idgf4, Pink1, wat, Iris, sals, Irk2, mxt, Spn42Dd, Dif, LpR1, SecCl, Mfe2, CrzR, Idgf2, Alas, wupA, Scsalpha1, Vha55, Tg, glob1, Idh, Sap-r, Pdxk, Apoltp, Lsd-1,
Zasp52, up, Tps1, SCOT, Amph, foxo, DNaseII, nec, Marf, Treh, gzl, Acsl, HDAC6, Fmo-2, mlt, Nha2, fbl, sesB, Mtpbeta, Gnmt, Aldh, eas, pug, ACC, svp,
daw, Npl4, fon, AkhR, CLIP-190, mino, bgm, Thor, wdp, modSP, Nha1, anchor, smp-30, Est-6, Eno, if, Actn, Men, Cyt-b5, Acer, RFeSP, cry, tsl, Mhc, Gpo1,
Zasp66, Efr, Nep4, D2hgdh, SPE, Lpin, Rim2, t, pyd3, fln, tn, Desat1, Adh, Esyt2, Strn-Mlck, PGRP-LC, v, CG6178, Sod1, Sesn, Gpdh1, Oda, Hnf4, Mlp84B, whd,
Fhos, Lip4, SdhB, Gk1, betaTub97EF, Gba1b, Indy, SERCA, IscU, mAcon1, speck, Mpc1

Gene set: glycerol-3-phosphate catabolic process (GO:0046168)
